Organism: Homo sapiens
Source: ChEA3 tissue library, circulatory
Content: genes co-expressed with the factor in samples of this tissue

Co-expressed genes (300):
ADAM17, TP53INP1, ELK4, PELI2, RASSF9, ZNF486, ZNF677, ABRAXAS1, MBTD1, RUNX1T1, RFTN2, USP6NL, GATAD2B, TACC1, ZBTB8A, ZBED5, PKN2, NFATC3, PCMTD1, TRIM13, TFPI, EPB41L4A, GOLPH3L, RAB6A, PDCD4,
NLK, ETV6, RNF38, IRAK4, RAPGEF4, RUFY2, GMCL1, DCAF16, SH3D19, PPM1D, SNTB2, GFOD1, CCDC117, DNMT3A, WASL, ZNF280C, MYO5C, PPP3CA, MYLK4, FBXL20, ST8SIA4, SERPINB9, BKGD, GIPC2, USP25,
SH3BP2, RC3H1, LIMS1, RNF2, SENP2, TCF12, STOM, ICA1, ZNF713, TMEM150C, LIX1L, UBXN7, RIMKLB, PIGM, ARHGAP28, KSR2, ANKRD46, ZMYM4, RAPGEF5, SUDS3, ZNF22, ADNP, SLC24A1, DPP8, NCOA1,
SLX4IP, RP11-722G7.1, DDX52, BTBD7, LRRC8C, ZNF662, INTS3, ARPP19, SPAST, ZC3HAV1L, MLLT3, ZBTB18, SCRG1, ARK2C, PRTG, LCORL, CLPX, PELI1, BROX, R3HDM2, DGKE, WAC, AC008686.1, TLK1, TMOD3,
FOLH1, SRGAP2B, KHDC4, RNF152, RPS6KA3, DCP1A, FCHO2, RAP2C, C2orf68, ANKRD40, ERCC4, ZBTB33, PAK2, WSB1, ZKSCAN8, MOBP, PRRG1, RP11-382A20.3, FKBP9P1, CD109, ZNF532, ZNF234, ZBTB14, CCNJ, PLEKHA3,
HIP1, TMEM260, KLLN, SALL4, TMCC1, TIAL1, SLITRK1, CEP68, SYNRG, ATRX, ATF2, RHOXF2, YY1, PAN3, RAB12, TRIM38, N4BP2, ETNK1, RBM26, FOXO1, ARL15, LPCAT2, MYCT1, TNRC6B, DNAJC16,
CNOT2, CEP126, PHC1, TTC17, KIAA1143, CASP10, LMO3, ACVR2B, NCBP3, PAPOLG, CLASP1, CSF2RA, SLC4A1, EDEM1, STAU2, ZNF660, NEDD9, STRN3, HERPUD2, RFX7, CTTNBP2NL, ARL5B, FNDC3A, RC3H2, MSI1,
DCAF12, SIN3A, KLHDC1, AFF1, CFAP251, NFIB, ARIH1, ZFAND4, YTHDC2, CEP57, TMEM68, VHL, RO60, STYX, RAB33B, TCIM, TIA1, UBXN4, MARCKSL1P2, FOXP1, ZBTB34, MAST4, GABPA, ZNF285, MAPK8,
FKBP1C, ASB8, XPNPEP3, RNF144A, SAMD12, PTCHD1, SAMD5, DNAJB5P1, PTGR3, SKIDA1, CEP43, KCNJ2, PLAG1, NCK1, DIPK2A, ZKSCAN1, TRIM5, AEBP2, ST8SIA1, TRAPPC13, E2F5, RNF122, SP4, YOD1, MTR,
ZNF284, TTC28, KAT6A, MTMR10, MAS1, SLC10A7, FZD5, ARPIN, ZFP3, EMX2, SYNJ2BP, IL1RAPL1, NHSL2, EPM2AIP1, AGO4, RP11-111F16.2, CARF, ZC3HAV1, PPP1R15B, SKAP2, ZNF462, NAA16, BACH2, SP1, DCLRE1C,
REST, FAM117B, FXR1, TAF8, FAM171B, MAVS, CREB1, LRRC57, THAP5, CTNNB1, ABHD18, RIT1, ONECUT3, CDKL1, IREB2, PUS10, CAMSAP2, MORC3, IPMK, CAB39, KRABD5, ZNF449, CDC42BPA, MYEF2, MARCKS,
BCL10, VDAC1P8, RBM43, ZNF268, ORC2, FAM124A, RNF146, CYYR1, CILK1, RHOXF2B, AKAP10, PHACTR4, ZNF121, CLCN3, CEPT1, GANC, ICE2, RP11-10O17.1, STXBP4, NAALADL2, C5orf22, RBM27, TMC7, PHACTR3, ZNF785

Transcription factor: KLF3 (KLF transcription factor 3)
